tRNA binding (GO:0000049)
Caenorhabditis elegans, WormEnrichr library GO Molecular Function AutoRIF

Set type: genes linked to the term through PubMed papers that mention both

Genes (34):
adh-1 alh-1 alkb-8 asp-1 cysl-3 eftu-2 F15E6.3 F40A3.3 gld-1 glp-4 hsp-70 kle-2 lig-4 lrp-1 mrpl-36 mtcu-1 mtcu-2 mttu-1 nex-1 pdi-3 prde-1 pyp-1 rme-2 rsp-3 sbp-1
scbp-2 sfa-1 snpc-4 tpst-1 tpst-2 vars-1 vit-2 vit-6 Y105E8A.20
